# MBL2 (mannose binding lectin 2) (part 2 of 4)

Organism: Homo sapiens
Source: TFLink, small- and large-scale evidence

Targets, continued:
EGLN2, EGLN3, EGR1, EGR4, EHBP1, EHBP1L1, EHD1, EHD2, EHD3, EHD4, EHF, EHHADH, EHMT1, EHMT2, EI24, EID1, EID2, EID2B, EID3, EIF1, EIF1AD, EIF1AX, EIF1AY, EIF1B, EIF2A,
EIF2AK1, EIF2AK2, EIF2AK3, EIF2AK4, EIF2B1, EIF2B2, EIF2B3, EIF2B4, EIF2B5, EIF2D, EIF2S1, EIF2S2, EIF2S3, EIF3A, EIF3B, EIF3D, EIF3E, EIF3F, EIF3G, EIF3H, EIF3I, EIF3J, EIF3K, EIF3L, EIF3M,
EIF4A1, EIF4A2, EIF4A3, EIF4B, EIF4E, EIF4E1B, EIF4E2, EIF4E3, EIF4EBP1, EIF4EBP2, EIF4EBP3, EIF4ENIF1, EIF4G1, EIF4G2, EIF4G3, EIF4H, EIF5, EIF5A, EIF5A2, EIF5B, EIF6, EIPR1, ELAC1, ELAC2, ELANE,
ELAPOR1, ELAPOR2, ELAVL1, ELAVL2, ELAVL3, ELAVL4, ELF1, ELF2, ELF3, ELF4, ELF5, ELFN2, ELK3, ELK4, ELL, ELL2, ELL3, ELMO1, ELMO2, ELMOD1, ELMOD2, ELMOD3, ELN, ELOA, ELOA3DP,
ELOB, ELOC, ELOF1, ELOVL1, ELOVL2, ELOVL3, ELOVL4, ELOVL5, ELOVL6, ELOVL7, ELP1, ELP2, ELP3, ELP4, ELP5, ELP6, ELSPBP1, EMB, EMC1, EMC10, EMC2, EMC3, EMC4, EMC6, EMC7,
EMC8, EMC9, EMD, EME1, EME2, EMG1, EMID1, EMILIN2, EMILIN3, EML1, EML2, EML3, EML4, EML5, EML6, EMP1, EMP2, EMSY, EMX1, EN1, EN2, ENAH, ENAM, ENC1, ENDOD1,
ENDOG, ENDOV, ENGASE, ENHO, ENKD1, ENKUR, ENO1, ENO2, ENO3, ENO4, ENOPH1, ENOSF1, ENOX1, ENOX2, ENPP1, ENPP3, ENPP4, ENPP5, ENSA, ENTPD2, ENTPD3, ENTPD4, ENTPD5, ENTPD6, ENTPD7,
ENTPD8, ENTR1, ENTREP1, ENTREP2, ENTREP3, ENY2, EOGT, EOLA1, EOLA2, EOMES, EP300, EP400, EP400P1, EPAS1, EPB41, EPB41L1, EPB41L2, EPB41L4A, EPB41L4B, EPB41L5, EPC1, EPC2, EPCAM, EPDR1, EPG5,
EPHA1, EPHA10, EPHA2, EPHA3, EPHA4, EPHA5, EPHA6, EPHA7, EPHA8, EPHB1, EPHB3, EPHB4, EPHB6, EPHX1, EPHX2, EPHX4, EPM2A, EPM2AIP1, EPN1, EPN2, EPN3, EPOR, EPPK1, EPRS1, EPS15,
EPS15L1, EPS8, EPS8L1, EPS8L2, ERAL1, ERAP1, ERAP2, ERBB2, ERBB3, ERBB4, ERBIN, ERC1, ERC2, ERCC1, ERCC2, ERCC3, ERCC4, ERCC5, ERCC6, ERCC6L, ERCC6L2, ERCC8, ERF, ERFE, ERG,
ERG28, ERGIC1, ERGIC2, ERGIC3, ERH, ERI1, ERI2, ERI3, ERICH1, ERICH5, ERICH6, ERLEC1, ERLIN1, ERLIN2, ERMARD, ERMN, ERMP1, ERN1, ERO1A, ERO1B, ERP27, ERP29, ERP44, ERRFI1, ERV3-1,
ERVFRD-1, ERVK3-1, ERVMER34-1, ERVV-2, ESAM, ESCO1, ESCO2, ESD, ESF1, ESM1, ESPL1, ESPN, ESR1, ESR2, ESRP1, ESRP2, ESRRA, ESRRG, ESS2, ESYT1, ESYT2, ESYT3, ETAA1, ETF1, ETFA,
ETFB, ETFBKMT, ETFDH, ETFRF1, ETHE1, ETNK1, ETNK2, ETS1, ETS2, ETV1, ETV2, ETV3, ETV4, ETV5, ETV6, ETV7, EVA1B, EVA1C, EVC, EVC2, EVI5, EVL, EVPL, EVX1, EWSR1,
EXD1, EXD2, EXD3, EXO1, EXO5, EXOC1, EXOC2, EXOC3, EXOC3L4, EXOC4, EXOC5, EXOC6B, EXOC7, EXOC8, EXOG, EXOSC1, EXOSC10, EXOSC2, EXOSC3, EXOSC4, EXOSC5, EXOSC6, EXOSC7, EXOSC8, EXOSC9,
EXPH5, EXT1, EXT2, EXTL2, EXTL3, EYA1, EYA2, EYA3, EYS, EZH1, EZH2, EZR, F11R, F12, F13A1, F2, F2R, F2RL1, F5, F8, FA2H, FAABTP, FAAH, FAAH2, FAAP100,
FAAP20, FAAP24, FABP3, FABP5, FABP6, FADD, FADS1, FADS2, FAF1, FAF2, FAH, FAHD1, FAHD2A, FAIM, FAM107A, FAM107B, FAM110A, FAM110B, FAM110C, FAM111A, FAM111B, FAM114A2, FAM117A, FAM117B, FAM120A,
FAM120AOS, FAM120B, FAM120C, FAM124A, FAM131A, FAM131B, FAM131C, FAM133B, FAM135A, FAM135B, FAM13A, FAM13B, FAM13C, FAM149A, FAM149B1, FAM151B, FAM153A, FAM153B, FAM161A, FAM161B, FAM162A, FAM163A, FAM163B, FAM167A, FAM168A,
FAM168B, FAM169A, FAM171A1, FAM171A2, FAM171B, FAM174A, FAM174B, FAM174C, FAM177A1, FAM182B, FAM184A, FAM184B, FAM185A, FAM187A, FAM193A, FAM193B, FAM199X, FAM204A, FAM20A, FAM20B, FAM20C, FAM216A, FAM217B, FAM218A, FAM219A,
FAM219B, FAM220A, FAM221A, FAM221B, FAM222A, FAM222B, FAM227A, FAM227B, FAM228B, FAM229A, FAM229B, FAM234B, FAM237B, FAM241B, FAM24B, FAM32A, FAM3A, FAM3B, FAM3C, FAM3D, FAM43A, FAM43B, FAM47E, FAM50B, FAM53A,
FAM53B, FAM53C, FAM76A, FAM76B, FAM78A, FAM81A, FAM81B, FAM86C1P, FAM89A, FAM89B, FAM8A1, FAM91A1, FAM9B, FAN1, FANCA, FANCB, FANCC, FANCD2, FANCE, FANCG, FANCI, FANCL, FANCM, FANK1, FAR1,
FARP1, FARP2, FARS2, FARSA, FARSB, FAS, FASN, FASTK, FASTKD1, FASTKD2, FASTKD3, FASTKD4, FASTKD5, FAT1, FAT3, FAT4, FAU, FAXC, FBF1, FBH1, FBL, FBLIM1, FBLN2, FBLN5, FBLN7,
FBN1, FBN2, FBN3, FBRS, FBRSL1, FBXL12, FBXL13, FBXL14, FBXL15, FBXL17, FBXL18, FBXL19, FBXL2, FBXL20, FBXL3, FBXL4, FBXL5, FBXL6, FBXL7, FBXL8, FBXL9P, FBXO10, FBXO11, FBXO15, FBXO16,
FBXO17, FBXO2, FBXO21, FBXO22, FBXO24, FBXO25, FBXO27, FBXO28, FBXO3, FBXO30, FBXO31, FBXO32, FBXO33, FBXO34, FBXO36, FBXO38, FBXO4, FBXO41, FBXO42, FBXO43, FBXO44, FBXO45, FBXO46, FBXO47, FBXO48,
FBXO5, FBXO6, FBXO7, FBXO8, FBXO9, FBXW11, FBXW2, FBXW4, FBXW5, FBXW7, FBXW8, FBXW9, FCF1, FCGRT, FCHO1, FCHO2, FCHSD2, FCRLB, FCSK, FDFT1, FDPS, FDX2, FDXACB1, FDXR, FECH,
FEM1A, FEM1B, FEM1C, FEN1, FER, FERMT1, FERMT2, FERMT3, FERRY3, FES, FEV, FEZ1, FEZ2, FEZF1, FFAR2, FFAR3, FFAR4, FGA, FGD2, FGD4, FGD6, FGF12, FGF13, FGF19, FGF2,
FGF22, FGF5, FGF7, FGF8, FGF9, FGFBP3, FGFR1, FGFR1OP2, FGFR2, FGFR3, FGFR4, FGFRL1, FGGY, FGL1, FGL2, FGR, FH, FHAD1, FHDC1, FHIP1A, FHIP1B, FHIP2A, FHIP2B, FHIT, FHL1,
FHL2, FHL3, FHOD1, FHOD3, FIBCD1, FIBP, FICD, FIG4, FIGN, FIGNL1, FIP1L1, FIRRM, FIS1, FITM2, FIZ1, FJX1, FKBP10, FKBP11, FKBP14, FKBP15, FKBP1A, FKBP1B, FKBP2, FKBP3, FKBP4,
FKBP5, FKBP7, FKBP8, FKBP9, FKBPL, FKRP, FKSG51, FKSG59, FKTN, FLAD1, FLCN, FLG2, FLI1, FLII, FLNA, FLNB, FLNC, FLOT1, FLOT2, FLRT3, FLT1, FLT3, FLT3LG, FLT4, FLVCR1,
FLVCR2, FLYWCH1, FMC1, FMN1, FMN2, FMNL1, FMNL2, FMNL3, FMO4, FMO5, FMR1, FN3K, FN3KRP, FNBP1, FNBP1L, FNBP4, FNDC10, FNDC3A, FNDC3B, FNDC4, FNDC5, FNIP1, FNIP2, FNTA, FNTB,
FOCAD, FOLH1, FOS, FOSB, FOSL1, FOSL2, FOXA1, FOXA2, FOXA3, FOXB1, FOXB2, FOXC1, FOXD1, FOXD3, FOXG1, FOXJ1, FOXJ2, FOXJ3, FOXK1, FOXK2, FOXL2NB, FOXM1, FOXN2, FOXN3, FOXN4,
FOXO1, FOXO3, FOXO4, FOXO6, FOXP1, FOXP2, FOXP4, FOXRED1, FOXRED2, FPGS, FPGT, FPR1, FPR3, FRA10AC1, FRAS1, FRAT1, FRAT2, FREM1, FREM2, FRG1, FRK, FRMD3, FRMD4A, FRMD4B, FRMD5,
FRMD6, FRMD8, FRMPD1, FRMPD2, FRRS1, FRRS1L, FRS2, FRS3, FRY, FRYL, FSAF1, FSBP, FSCN1, FSD1, FSD1L, FSHB, FSIP1, FST, FSTL3, FSTL4, FTCD, FTCDNL1, FTH1, FTL, FTO,
FTSJ1, FTSJ3, FUBP1, FUBP3, FUCA1, FUCA2, FUNDC1, FUNDC2, FURIN, FUT4, FUT6, FUT8, FUZ, FXN, FXR1, FXR2, FXYD3, FXYD5, FXYD6, FXYD7, FYCO1, FYN, FYRD1, FYTTD1, FZD1,
FZD10, FZD2, FZD4, FZD5, FZD7, FZD8, FZD9, FZR1, G0S2, G2E3, G3BP1, G3BP2, G6PC3, G6PD, GAA, GAB1, GAB2, GABARAP, GABARAPL1, GABBR1, GABBR2, GABPA, GABPB1, GABPB2, GABRA1,
GABRA2, GABRA5, GABRB3, GABRD, GABRG3, GAD1, GADD45A, GADD45B, GADD45G, GADD45GIP1, GADL1, GAK, GAL, GAL3ST4, GALC, GALE, GALK1, GALK2, GALNT1, GALNT10, GALNT11, GALNT12, GALNT14, GALNT16, GALNT17,
GALNT18, GALNT2, GALNT3, GALNT4, GALNT6, GALNT7, GALNT8, GALNT9, GALR1, GALT, GAMT, GAN, GANAB, GANC, GAPDH, GAPVD1, GAR1, GAREM1, GAREM2, GARIN1B, GARIN5A, GARNL3, GARRE1, GARS1, GART,
GAS1, GAS2, GAS2L1, GAS2L3, GAS6, GAS7, GASK1A, GASK1B, GATA2, GATA3, GATA4, GATA5, GATA6, GATAD1, GATAD2A, GATAD2B, GATB, GATC, GATD1, GATD3B, GATM, GBA1, GBA2, GBE1, GBF1,
GBGT1, GBP1, GBX1, GBX2, GC, GCA, GCAT, GCC1, GCC2, GCDH, GCFC2, GCG, GCH1, GCHFR, GCK, GCLC, GCLM, GCN1, GCNT1, GCNT3, GCSH, GDA, GDAP1, GDAP1L1, GDAP2,
GDF1, GDF15, GDF5, GDF6, GDF7, GDF9, GDI1, GDI2, GDNF, GDPD1, GDPD3, GDPD5, GDPGP1, GEM, GEMIN2, GEMIN4, GEMIN5, GEMIN6, GEMIN7, GEMIN8, GEN1, GET1, GET3, GET4, GFER,
GFI1, GFI1B, GFM1, GFM2, GFOD1, GFOD2, GFPT1, GFPT2, GFRA1, GFRA2, GFRA3, GFUS, GGA1, GGA2, GGA3, GGACT, GGCT, GGCX, GGH, GGN, GGNBP2, GGPS1, GGT1, GGT7, GGTLC1,
GH1, GH2, GHDC, GHITM, GHR, GHRHR, GID4, GID8, GIGYF2, GIMAP2, GIN1, GINM1, GINS1, GINS2, GINS3, GINS4, GIPC1, GIPC2, GIPR, GIT1, GIT2, GJA3, GJB1, GJB2, GJB3,
GJC3, GK5, GKAP1, GLA, GLB1, GLB1L, GLB1L2, GLB1L3, GLCCI1, GLCE, GLDC, GLDN, GLE1, GLG1, GLI1, GLI2, GLI3, GLI4, GLIPR1, GLIPR1L1, GLIPR1L2, GLIPR2, GLIS2, GLIS3, GLMN,
GLMP, GLO1, GLOD4, GLP1R, GLP2R, GLRA1, GLRA2, GLRA3, GLRB, GLRX, GLRX2, GLRX5, GLS, GLS2, GLT8D1, GLT8D2, GLTP, GLUD1, GLUL, GLYATL1, GLYCTK, GLYR1, GM2A, GMCL1, GMDS,
GMEB1, GMEB2, GMFB, GMNC, GMNN, GMPPA, GMPPB, GMPR, GMPR2, GMPS, GNA11, GNA12, GNA13, GNA14, GNAI1, GNAI2, GNAI3, GNAL, GNAO1, GNAQ, GNAS, GNAT1, GNAZ, GNB1, GNB1L,
GNB2, GNB4, GNB5, GNE, GNG10, GNG12, GNG2, GNG4, GNG7, GNL1, GNL2, GNL3, GNL3L, GNMT, GNPAT, GNPDA1, GNPDA2, GNPNAT1, GNPTAB, GNPTG, GNRH1, GNS, GOLGA1, GOLGA2, GOLGA3,
GOLGA4, GOLGA5, GOLGA7, GOLGA7B, GOLGA8A, GOLGA8B, GOLGB1, GOLIM4, GOLM1, GOLM2, GOLPH3, GOLPH3L, GOLT1A, GOLT1B, GON4L, GON7, GOPC, GORAB, GORASP1, GORASP2, GOSR1, GOSR2, GOT1, GOT2, GP2,
GPA33, GPAA1, GPALPP1, GPAM, GPANK1, GPAT3, GPAT4, GPATCH1, GPATCH11, GPATCH2, GPATCH2L, GPATCH3, GPATCH8, GPBP1, GPBP1L1, GPC1, GPC2, GPC3, GPC4, GPC6, GPCPD1, GPD1L, GPD2, GPER1, GPHN,
GPHRA, GPHRB, GPI, GPKOW, GPLD1, GPM6A, GPM6B, GPN1, GPN2, GPN3, GPNMB, GPR101, GPR107, GPR108, GPR12, GPR137, GPR137B, GPR137C, GPR141, GPR143, GPR146, GPR149, GPR153, GPR155, GPR156,
GPR157, GPR158, GPR160, GPR161, GPR162, GPR17, GPR176, GPR180, GPR19, GPR21, GPR27, GPR3, GPR35, GPR37, GPR37L1, GPR39, GPR6, GPR63, GPR78, GPR85, GPRASP3, GPRC5A, GPRC5B, GPRC5C, GPRIN1,
GPRIN2, GPRIN3, GPS1, GPS2, GPSM1, GPSM2, GPSM3, GPT2, GPX1, GPX3, GPX4, GPX5, GPX7, GPX8, GRAMD1A, GRAMD1B, GRAMD1C, GRAMD2B, GRAMD4, GRAP2, GRB10, GRB14, GRB2, GRB7, GREB1,
GREB1L, GREM1, GREM2, GRHL1, GRHL2, GRHL3, GRHPR, GRIA1, GRIA2, GRID1, GRID2, GRIFIN, GRIK3, GRIK4, GRIN1, GRIN2B, GRIN2C, GRIN3A, GRIN3B, GRINA, GRIP1, GRIPAP1, GRK2, GRK3, GRK4,
GRK5, GRK6, GRM2, GRM4, GRM7, GRM8, GRN, GRPEL1, GRPEL2, GRPR, GRSF1, GRWD1, GSAP, GSC, GSDMC, GSDMD, GSDME, GSK3A, GSK3B, GSKIP, GSN, GSPT1, GSR, GSS, GSTA4,
GSTCD, GSTK1, GSTM3, GSTM4, GSTO1, GSTO2, GSTP1, GSTZ1, GSX2, GTF2A1, GTF2A2, GTF2B, GTF2E1, GTF2E2, GTF2F1, GTF2F2, GTF2H1, GTF2H2C, GTF2H3, GTF2H4, GTF2H5, GTF2I, GTF2IRD1, GTF2IRD2, GTF2IRD2B,
GTF3A, GTF3C1, GTF3C2, GTF3C3, GTF3C4, GTF3C5, GTF3C6, GTPBP1, GTPBP10, GTPBP2, GTPBP3, GTPBP4, GTPBP6, GTPBP8, GTSE1, GUCD1, GUCY1A1, GUCY1A2, GUCY1B1, GUCY2D, GUF1, GUK1, GULP1, GUSB, GVQW3,
GXYLT1, GXYLT2, GYG1, GYG2, GYS1, GZF1, H1-0, H1-10, H1-2, H1-3, H1-4, H2AC11, H2AC12, H2AC14, H2AC20, H2AC21, H2AC25, H2AC4, H2AC6, H2AC7, H2AJ, H2AX, H2AZ1, H2AZ2, H2BC11,
H2BC12, H2BC13, H2BC14, H2BC15, H2BC17, H2BC18, H2BC21, H2BC26, H2BC3, H2BC4, H2BC5, H3-3A, H3C1, H4C1, H6PD, HABP2, HABP4, HACD1, HACD2, HACD3, HACE1, HACL1, HACL2, HADH, HADHA,
HADHB, HAGH, HAGHL, HAL, HAO1, HAP1, HAPLN2, HAPSTR1, HARBI1, HARS1, HARS2, HAS2, HASPIN, HAT1, HAUS1, HAUS2, HAUS3, HAUS4, HAUS5, HAUS6, HAUS7, HAUS8, HAVCR1, HAVCR2, HAX1,
HBEGF, HBP1, HBQ1, HBS1L, HCCS, HCFC1, HCFC1R1, HCFC2, HCN3, HCRTR1, HDAC1, HDAC11, HDAC2, HDAC3, HDAC4, HDAC5, HDAC7, HDAC8, HDAC9, HDDC2, HDDC3, HDGF, HDGFL3, HDHD2, HDHD3,
HDHD5, HDIP1, HDLBP, HDX, HEATR1, HEATR3, HEATR4, HEATR5A, HEATR5B, HEATR6, HEBP1, HEBP2, HECA, HECTD1, HECTD2, HECTD3, HECTD4, HECW1, HEG1, HELB, HELLS, HELQ, HELT, HELZ, HELZ2,
HEMGN, HEMK1, HEMK2, HENMT1, HEPACAM2, HERC1, HERC3, HERC4, HERC5, HERC6, HERPUD1, HERPUD2, HES1, HES2, HES4, HES5, HES6, HESX1, HEXA, HEXB, HEXD, HEXIM1, HEXIM2, HEY1, HEY2,
HFM1, HGD, HGF, HGFAC, HGH1, HGS, HGSNAT, HHAT, HHEX, HIBADH, HIBCH, HIC1, HID1, HIF1A, HIF1AN, HIF3A, HIGD1A, HIGD2A, HIGD2B, HIKESHI, HILPDA, HINFP, HINT1, HINT2, HINT3,
HIP1, HIP1R, HIPK1, HIPK2, HIPK3, HIRA, HIRIP3, HIVEP1, HIVEP2, HIVEP3, HJURP, HJV, HK1, HK2, HLA-B, HLA-DMA, HLA-F, HLCS, HLF, HLTF, HLX, HM13, HMBOX1, HMBS, HMCES,
HMCN1, HMCN2, HMG20A, HMG20B, HMGA1, HMGA2, HMGB1, HMGB2, HMGB3, HMGCL, HMGCR, HMGCS1, HMGCS2, HMGN1, HMGN2, HMGN3, HMGN4, HMGXB3, HMGXB4, HMMR, HMOX1, HMOX2, HMX1, HMX2, HNF1A,
HNF4G, HNMT, HNRNPA0, HNRNPA1, HNRNPA2B1, HNRNPA3, HNRNPAB, HNRNPC, HNRNPD, HNRNPDL, HNRNPF, HNRNPH1, HNRNPH2, HNRNPH3, HNRNPK, HNRNPL, HNRNPLL, HNRNPM, HNRNPR, HNRNPU, HNRNPUL1, HNRNPUL2, HNRNPUL2-BSCL2, HOMER1, HOMER2,
HOMER3, HOMEZ, HOOK1, HOOK2, HOOK3, HOPX, HOXA1, HOXA10, HOXA11, HOXA13, HOXA3, HOXA4, HOXA6, HOXA7, HOXA9, HOXB13, HOXB3, HOXB5, HOXB6, HOXB7, HOXB8, HOXC10, HOXC12, HOXC4, HOXC5,
HOXC6, HOXC8, HOXC9, HOXD1, HOXD10, HOXD11, HOXD13, HOXD3, HOXD8, HOXD9, HP1BP3, HPCA, HPCAL1, HPF1, HPGD, HPN, HPRT1, HPS3, HPS4, HPS5, HPS6, HPSE, HPSE2, HRAS, HRCT1,
HRH1, HRH2, HRH3, HRK, HROB, HS1BP3, HS2ST1, HS3ST1, HS3ST2, HS3ST3B1, HS6ST1, HS6ST3, HSBP1, HSBP1L1, HSCB, HSD11B1L, HSD11B2, HSD17B1, HSD17B10, HSD17B11, HSD17B12, HSD17B14, HSD17B4, HSD17B6, HSD17B7,
HSD3B1, HSDL1, HSDL2, HSF1, HSF2, HSF2BP, HSH2D, HSP90AA1, HSP90AB1, HSP90B1, HSPA12A, HSPA13, HSPA14, HSPA1A, HSPA1B, HSPA1L, HSPA2, HSPA4, HSPA4L, HSPA5, HSPA6, HSPA8, HSPA9, HSPB1, HSPB6,
HSPB8, HSPB9, HSPBAP1, HSPBP1, HSPD1, HSPE1, HSPE1-MOB4, HSPG2, HSPH1, HTATIP2, HTATSF1, HTD2, HTR3A, HTR3B, HTR4, HTR5A, HTR6, HTR7, HTRA1, HTRA2, HTRA4, HTT, HUNK, HUS1, HVCN1,
HYAL2, HYAL3, HYAL4, HYCC1, HYCC2, HYI, HYKK, HYLS1, HYOU1, HYPK, IAH1, IARS1, IARS2, IBA57, IBTK, ICA1, ICA1L, ICAM1, ICAM3, ICAM5, ICE1, ICE2, ICMT, ID1, ID2,
ID3, ID4, IDE, IDH1, IDH2, IDH3A, IDH3B, IDH3G, IDI1, IDNK, IDO1, IDS, IDUA, IER2, IER3IP1, IER5, IER5L, IFFO2, IFI27L1, IFI27L2, IFI30, IFI44, IFI44L, IFI6, IFIH1,
IFIT1, IFIT2, IFIT5, IFNAR1, IFNAR2, IFNGR1, IFNGR2, IFNLR1, IFRD1, IFRD2, IFT122, IFT140, IFT172, IFT20, IFT22, IFT25, IFT27, IFT38, IFT43, IFT46, IFT52, IFT54, IFT56, IFT57, IFT70A,
IFT70B, IFT74, IFT80, IFT81, IFT88, IFTAP, IGBP1, IGDCC3, IGDCC4, IGF1R, IGF2, IGF2BP2, IGF2BP3, IGF2R, IGFBP1, IGFBP2, IGFBP3, IGFBP4, IGFBP5, IGFBP6, IGFBPL1, IGFL2, IGFL4, IGFLR1, IGHE,
IGHM, IGHMBP2, IGHV1-24, IGHV1-3, IGHV3-23, IGKV6D-41, IGLV1-36, IGLV1-51, IGLV11-55, IGLV2-8, IGLV3-12, IGLV3-21, IGLV3-32, IGLV9-49, IGSF11, IGSF22, IGSF3, IGSF8, IGSF9, IGSF9B, IK, IKBIP, IKBKB, IKBKG, IKZF1,
IKZF2, IKZF3, IKZF4, IKZF5, IL10RA, IL10RB, IL12A, IL12B, IL12RB2, IL13, IL13RA1, IL15, IL15RA, IL17D, IL17RA, IL17RB, IL17RC, IL17RD, IL18R1, IL1B, IL1R1, IL1R2, IL1RAP, IL1RAPL1, IL20,
IL20RA, IL22RA2, IL23A, IL2RB, IL33, IL34, IL36B, IL36RN, IL38, IL40, IL4I1, IL4R, IL5, IL5RA, IL6ST, IL7, ILDR1, ILF2, ILF3, ILK, ILKAP, ILRUN, IMMP1L, IMMP2L, IMMT,
IMP3, IMP4, IMPA1, IMPA2, IMPACT, IMPDH1, IMPDH2, IMPG1, INAFM1, INAVA, INCENP, INF2, ING1, ING2, ING3, ING4, ING5, INHBA, INHBB, INIP, INKA1, INKA2, INO80, INO80B, INO80B-WBP1,
INO80C, INO80D, INO80E, INPP1, INPP4A, INPP4B, INPP5A, INPP5B, INPP5E, INPP5K, INPPL1, INSIG1, INSIG2, INSL4, INSL5, INSL6, INSM1, INSM2, INSR, INSYN1, INSYN2A, INSYN2B, INTS1, INTS10, INTS11,
INTS12, INTS13, INTS14, INTS15, INTS2, INTS3, INTS4, INTS5, INTS6, INTS7, INTS8, INTS9, INTU, INVS, IP6K1, IP6K2, IPMK, IPO11, IPO13, IPO4, IPO5, IPO7, IPO8, IPO9, IPPK,
IQANK1, IQCB1, IQCC, IQCE, IQCF5, IQCH, IQCK, IQGAP1, IQGAP2, IQGAP3, IQSEC1, IQSEC3, IQUB, IRAK1, IRAK1BP1, IRAK2, IRAK3, IRAK4, IREB2, IRF1, IRF2, IRF2BP1, IRF2BP2, IRF2BPL, IRF3,
IRF5, IRF6, IRF7, IRF9, IRGQ, IRS1, IRS2, IRX1, IRX2, IRX2-DT, IRX4, IRX5, IRX6, ISCA1, ISCU, ISG15, ISG20, ISG20L2, ISL2, ISLR2, ISM1, ISM2, ISOC1, ISOC2, IST1,
ISX, ISY1, ISYNA1, ITCH, ITFG1, ITFG2, ITGA1, ITGA10, ITGA11, ITGA2, ITGA2B, ITGA3, ITGA4, ITGA5, ITGA6, ITGA7, ITGA9, ITGAE, ITGAV, ITGB1, ITGB1BP1, ITGB2, ITGB3, ITGB3BP, ITGB4,
ITGB5, ITGB7, ITGB8, ITIH4, ITK, ITLN2, ITM2A, ITM2B, ITM2C, ITPA, ITPK1, ITPKA, ITPKB, ITPKC, ITPR1, ITPR2, ITPR3, ITPRID1, ITPRID2, ITPRIP, ITPRIPL2, ITSN1, IVD, IVL, IVNS1ABP,
IWS1, IZUMO4, JADE1, JADE2, JADE3, JAG1, JAG2, JAGN1, JAK1, JAK2, JAK3, JAKMIP1, JAKMIP2, JAM3, JARID2, JCAD, JDP2, JKAMP, JMJD1C, JMJD4, JMJD6, JMJD7, JMJD8, JMY, JOSD1,
JOSD2, JPH1, JPT1, JPT2, JRK, JRKL, JSRP1, JTB, JUN, JUNB, JUND, JUP, KALRN, KANK1, KANK2, KANK3, KANK4, KANSL1, KANSL1L, KANSL2, KANSL3, KARS1, KASH5, KAT14, KAT2A,
KAT2B, KAT5, KAT6A, KAT6B, KAT7, KAT8, KATNA1, KATNAL1, KATNAL2, KATNB1, KATNBL1, KATNIP, KAZALD1, KAZN, KBTBD11, KBTBD12, KBTBD2, KBTBD3, KBTBD4, KBTBD6, KBTBD7, KBTBD8, KCMF1, KCNA2, KCNA5,
KCNA6, KCNAB1, KCNAB2, KCNB1, KCNC1, KCNC2, KCNC3, KCNC4, KCND2, KCND3, KCNE4, KCNG1, KCNG3, KCNH1, KCNH2, KCNH3, KCNH4, KCNH5, KCNH6, KCNIP1, KCNIP2, KCNIP3, KCNIP4, KCNJ1, KCNJ11,
KCNJ12, KCNJ13, KCNJ16, KCNJ2, KCNJ3, KCNJ4, KCNJ5, KCNJ5-AS1, KCNJ6, KCNK1, KCNK12, KCNK13, KCNK15, KCNK2, KCNK3, KCNK4, KCNK5, KCNK6, KCNK7, KCNK9, KCNMA1, KCNMB2, KCNMB4, KCNN2, KCNN3,
KCNQ1, KCNQ2, KCNQ3, KCNQ4, KCNS2, KCNS3, KCNT1, KCNU1, KCTD1, KCTD10, KCTD11, KCTD12, KCTD13, KCTD14, KCTD15, KCTD16, KCTD17, KCTD18, KCTD2, KCTD20, KCTD21, KCTD3, KCTD5, KCTD6, KCTD7,
KCTD8, KCTD9, KDELR1, KDELR2, KDELR3, KDF1, KDM1A, KDM1B, KDM2A, KDM2B, KDM3A, KDM3B, KDM4A, KDM4B, KDM4C, KDM4D, KDM5A, KDM5B, KDM5C, KDM5D, KDM6A, KDM6B, KDM7A, KDM8, KDR,
KDSR, KEAP1, KGD4, KHDC1, KHDC4, KHDRBS1, KHDRBS3, KHK, KHNYN, KHSRP, KIAA0040, KIAA0232, KIAA0319, KIAA0319L, KIAA0586, KIAA0753, KIAA0825, KIAA0930, KIAA1143, KIAA1191, KIAA1217, KIAA1328, KIAA1549, KIAA1586, KIAA1614,
KIAA1671, KIAA1755, KIAA1958, KIAA2013, KICS2, KIF11, KIF12, KIF13B, KIF14, KIF15, KIF16B, KIF17, KIF18A, KIF18B, KIF1A, KIF1B, KIF20A, KIF20B, KIF21A, KIF21B, KIF22, KIF23, KIF25, KIF26A, KIF26B,
KIF27, KIF2A, KIF2C, KIF3A, KIF3B, KIF3C, KIF4A, KIF5A, KIF5B, KIF5C, KIF6, KIF7, KIF9, KIFAP3, KIFBP, KIFC1, KIFC2, KIN, KIRREL3, KISS1R, KIT, KITLG, KIZ, KL, KLB,
KLC1, KLC2, KLC3, KLC4, KLF10, KLF11, KLF13, KLF14, KLF15, KLF16, KLF2, KLF3, KLF4, KLF5, KLF6, KLF7, KLHDC1, KLHDC10, KLHDC2, KLHDC3, KLHDC4, KLHDC7A, KLHDC8A, KLHDC8B, KLHDC9,
KLHL11, KLHL12, KLHL17, KLHL18, KLHL2, KLHL20, KLHL21, KLHL22, KLHL23, KLHL24, KLHL25, KLHL26, KLHL27, KLHL28, KLHL29, KLHL3, KLHL32, KLHL35, KLHL36, KLHL42, KLHL5, KLHL7, KLHL8, KLHL9, KLK11,
KLK12, KLK2, KLK4, KLKB1, KLLN, KLRC1, KLRC2, KLRC3, KLRC4-KLRK1, KLRD1, KLRG1, KLRK1, KMO, KMT2A, KMT2B, KMT2C, KMT2D, KMT2E, KMT5A, KMT5B, KMT5C, KNL1, KNOP1, KNSTRN, KNTC1,
KPNA1, KPNA2, KPNA3, KPNA4, KPNA5, KPNA6, KPNB1, KPTN, KRABD2, KRABD3, KRABD4, KRABD5, KRAS, KRCC1, KREMEN1, KRI1, KRIT1, KRR1, KRT10, KRT10-AS1, KRT14, KRT18, KRT2, KRT36, KRT4,
KRT7, KRT75, KRT8, KRT80, KRT83, KRTAP1-1, KRTAP10-5, KRTAP12-2, KRTAP3-1, KRTAP3-3, KRTAP5-5, KRTCAP2, KRTCAP3, KRTDAP, KSR1, KSR2, KTI12, KTN1, KXD1, KY, KYAT1, KYAT3, L2HGDH, L3HYPDH, L3MBTL1,
L3MBTL2, L3MBTL3, LACC1, LACTB, LACTB2, LAD1, LAIR2, LAMA3, LAMA4, LAMA5, LAMB1, LAMB2, LAMB3, LAMB4, LAMC1, LAMC2, LAMP1, LAMP3, LAMP5, LAMTOR1, LAMTOR2, LAMTOR3, LAMTOR4, LAMTOR5, LANCL1,
LANCL2, LANCL3, LAP3, LAPTM4A, LAPTM4B, LARGE1, LARGE2, LARP1, LARP1B, LARP4, LARP4B, LARP6, LARP7, LARS1, LARS2, LAS1L, LASP1, LAT2, LATS1, LATS2, LBH, LBHD1, LBHD2, LBR, LCA5,
LCA5L, LCE1B, LCE1C, LCE1F, LCK, LCLAT1, LCMT1, LCN12, LCN15, LCN8, LCOR, LCORL, LCP1, LCP2, LDAF1, LDB1, LDHA, LDHB, LDHC, LDHD, LDLR, LDLRAD3, LDLRAD4, LDLRAP1, LDOC1,
LEF1, LEKR1, LEMD1, LEMD2, LEMD3, LENG1, LENG8, LEO1, LEPR, LEPROT, LETM1, LETM2, LETMD1, LFNG, LGALS3BP, LGALS8, LGALSL, LGI1, LGI4, LGMN, LGR4, LGR5, LGR6, LHB, LHCGR,
LHFPL3, LHFPL5, LHFPL6, LHPP, LHX1, LHX2, LHX3, LHX4, LHX6, LHX9, LIAS, LIAT1, LIFR, LIG1, LIG3, LIG4, LIMA1, LIMCH1, LIMD1, LIMD2, LIMK1, LIMK2, LIMS1, LIMS2, LIN28B,
LIN37, LIN52, LIN54, LIN7A, LIN7B, LIN7C, LIN9, LINC02693, LINGO1, LINS1, LIPA, LIPG, LIPH, LIPT1, LIPT2, LITAF, LIX1, LIX1L, LLGL1, LLGL2, LLPH, LMAN1, LMAN2, LMAN2L, LMBR1,
LMBR1L, LMBRD1, LMBRD2, LMCD1, LMF1, LMF2, LMLN, LMNA, LMNB1, LMNB2, LMNTD1, LMNTD2, LMO1, LMO2, LMO3, LMO4, LMO7, LMOD1, LMTK1, LMTK2, LMTK3, LMX1A, LMX1B, LNP1, LNPEP,
LNPK, LNX1, LNX2, LOC102723971, LOC102724159, LOC102724594, LOC400499, LOC441493, LOC645967, LOC730098, LONP1, LONP2, LONRF1, LONRF3, LOX, LOXL2, LOXL3, LOXL4, LPAR1, LPAR2, LPAR3, LPAR6, LPCAT1, LPCAT2, LPCAT3,
LPCAT4, LPGAT1, LPIN1, LPIN2, LPIN3, LPO, LPP, LPXN, LRAT, LRATD1, LRATD2, LRBA, LRCH1, LRCH3, LRCH4, LRFN2, LRFN3, LRFN4, LRGUK, LRIF1, LRIG1, LRIG2, LRIG3, LRIT2, LRMDA,
LRP1, LRP10, LRP12, LRP1B, LRP2, LRP2BP, LRP3, LRP4, LRP5, LRP5L, LRP6, LRP8, LRPAP1, LRPPRC, LRR1, LRRC1, LRRC14, LRRC14B, LRRC2, LRRC20, LRRC23, LRRC24, LRRC25, LRRC26, LRRC27,
LRRC28, LRRC3, LRRC31, LRRC32, LRRC34, LRRC36, LRRC37A3, LRRC37B, LRRC38, LRRC4, LRRC40, LRRC41, LRRC42, LRRC43, LRRC45, LRRC46, LRRC47, LRRC49, LRRC4C, LRRC52, LRRC56, LRRC57, LRRC58, LRRC59, LRRC61,
LRRC63, LRRC7, LRRC71, LRRC74B, LRRC75A, LRRC75B, LRRC8A, LRRC8B, LRRC8C, LRRC8D, LRRC9, LRRCC1, LRRD1, LRRFIP1, LRRFIP2, LRRIQ1, LRRIQ3, LRRK1, LRRN1, LRRN2, LRRTM3, LRRTM4, LRSAM1, LRTM1, LRTOMT,
LRWD1, LSG1, LSM1, LSM10, LSM11, LSM12, LSM14A, LSM14B, LSM2, LSM3, LSM4, LSM5, LSM6, LSM7, LSM8, LSP1, LSR, LSS, LTA4H, LTAP1, LTB4R2, LTBP1, LTBP2, LTBP3, LTBP4,
LTBR, LTC4S, LTF, LTN1, LTO1, LTV1, LUC7L, LUC7L2, LUC7L3, LUM, LURAP1, LURAP1L, LUZP1, LUZP2, LXN, LY6E, LY6G5C, LYAR, LYL1, LYN, LYNX1, LYPD4, LYPD5, LYPD6, LYPD6B,
LYPLA1, LYPLA2, LYPLAL1, LYRM1, LYRM2, LYRM4, LYRM7, LYRM9, LYSET, LYSMD1, LYSMD2, LYSMD3, LYSMD4, LYST, LZIC, LZTFL1, LZTR1, LZTS1, LZTS2, LZTS3, M1AP, M6PR, MAB21L3, MACC1, MACF1,
MACIR, MACO1, MACROD1, MACROD2, MACROH2A1, MACROH2A2, MAD1L1, MAD2L1, MAD2L1BP, MAD2L2, MADCAM1, MAEA, MAF, MAF1, MAFA, MAFB, MAFF, MAFG, MAFK, MAGED1, MAGED2, MAGEF1, MAGEH1, MAGI1, MAGI3,
MAGIX, MAGOH, MAGOHB, MAIP1, MAJIN, MAK16, MAL, MAL2, MALL, MALSU1, MALT1, MAMDC2, MAML1, MAML2, MAML3, MAMLD1, MAMSTR, MAN1A1, MAN1A2, MAN1B1, MAN1C1, MAN2A1, MAN2A2, MAN2B1, MAN2B2,
MAN2C1, MANBA, MANBAL, MANEA, MANEAL, MANF, MANSC1, MAOA, MAP1A, MAP1B, MAP1LC3A, MAP1LC3B, MAP1S, MAP2, MAP2K1, MAP2K2, MAP2K3, MAP2K4, MAP2K5, MAP2K6, MAP2K7, MAP3K1, MAP3K10, MAP3K11, MAP3K12,
MAP3K13, MAP3K14, MAP3K2, MAP3K20, MAP3K21, MAP3K3, MAP3K4, MAP3K5, MAP3K6, MAP3K7, MAP3K7CL, MAP3K8, MAP3K9, MAP4, MAP4K1, MAP4K2, MAP4K3, MAP4K4, MAP4K5, MAP6, MAP6D1, MAP7, MAP7D1, MAP9, MAPDA,
MAPK1, MAPK10, MAPK11, MAPK12, MAPK13, MAPK14, MAPK1IP1L, MAPK4, MAPK6, MAPK7, MAPK8, MAPK8IP1, MAPK8IP2, MAPK8IP3, MAPK9, MAPKAP1, MAPKAPK2, MAPKAPK3, MAPKAPK5, MAPKBP1, MAPRE1, MAPRE2, MAPT, MARCHF10, MARCHF11,
MARCHF2, MARCHF3, MARCHF4, MARCHF5, MARCHF6, MARCHF7, MARCHF8, MARCHF9, MARCKS, MARCOL, MARF1, MARK1, MARK2, MARK3, MARK4, MARS1, MARS2, MARVELD1, MARVELD2, MARVELD3, MASP2, MAST1, MAST2, MAST3, MAST4,
MASTL, MAT1A, MAT2A, MAT2B, MATCAP1, MATCAP2, MATK, MATN2, MATN3, MATR3, MAU2, MAVS, MAX, MAZ, MB, MB21D2, MBD1, MBD2, MBD3, MBD3L1, MBD4, MBD5, MBD6, MBIP, MBLAC1,
MBLAC2, MBNL1, MBNL2, MBNL3, MBOAT1, MBOAT2, MBOAT7, MBP, MBTD1, MBTPS1, MBTPS2, MC3R, MC5R, MCAM, MCAT, MCC, MCCC1, MCEE, MCF2, MCF2L, MCF2L2, MCFD2, MCHR1, MCIDAS, MCL1,
MCM10, MCM2, MCM3, MCM3AP, MCM4, MCM5, MCM6, MCM7, MCM8, MCM9, MCMBP, MCMDC2, MCOLN1, MCOLN2, MCOLN3, MCPH1, MCRIP1, MCRIP2, MCRS1, MCTP1, MCTP2, MCTS1, MCU, MCUB, MCUR1,
MDC1, MDFI, MDGA1, MDH1, MDH1B, MDH2, MDM2, MDM4, MDN1, MDP1, MDS2, ME2, ME3, MEA1, MEAF6, MEAK7, MECOM, MECP2, MECR, MED1, MED10, MED11, MED12L, MED13, MED13L,
MED14, MED15, MED16, MED17, MED18, MED19, MED20, MED21, MED22, MED23, MED24, MED25, MED26, MED27, MED28, MED29, MED30, MED31, MED4, MED6, MED7, MED8, MED9, MEF2A, MEF2B,
MEF2C, MEF2D, MEGF10, MEGF11, MEGF6, MEGF8, MEGF9, MEI1, MEIG1, MEIS1, MEIS2, MELK, MELTF, MEMO1, MEN1, MEPCE, MERTK, MESD, MESP1, MEST, MET, METAP1, METAP1D, METAP2, METRN,
METRNL, METTL1, METTL13, METTL14, METTL15, METTL16, METTL17, METTL18, METTL21A, METTL22, METTL23, METTL24, METTL25, METTL25B, METTL26, METTL27, METTL2A, METTL2B, METTL3, METTL4, METTL5, METTL6, METTL8, METTL9, MEX3A,
MEX3B, MEX3C, MEX3D, MFAP1, MFAP3, MFAP3L, MFF, MFGE8, MFN1, MFN2, MFSD1, MFSD11, MFSD12, MFSD2A, MFSD6, MFSD6L, MFSD8, MGA, MGAM2, MGAT1, MGAT2, MGAT3, MGAT4B, MGAT4C, MGAT4D,
MGAT5, MGAT5B, MGLL, MGME1, MGMT, MGP, MGRN1, MGST1, MGST2, MGST3, MIA2, MIA3, MIB1, MIB2, MICAL1, MICAL2, MICAL3, MICALL1, MICALL2, MICB, MICOS10, MICOS10-NBL1, MICOS13, MICU1, MICU2,
MID1, MID1IP1, MIDEAS, MIDN, MIEF1, MIEF2, MIEN1, MIER1, MIER2, MIER3, MIF, MIF4GD, MIGA1, MIGA2, MIIP, MIMS1, MIMS2, MINAR1, MINDY1, MINDY2, MINDY3, MINDY4, MINK1, MINPP1, MIOS,
MIPEP, MIPOL1, MIR1915HG, MIR9-1HG, MIS12, MIS18A, MIS18BP1, MISFA, MISO1, MISP3, MITD1, MITF, MIX23, MKI67, MKKS, MKLN1, MKNK1, MKNK2, MKRN1, MKRN2, MKRN2OS, MKS1, MKX, MLANA, MLEC,
MLF1, MLF2, MLH1, MLH3, MLKL, MLLT1, MLLT10, MLLT3, MLLT6, MLNR, MLPH, MLST8, MLX, MLXIP, MLXIPL, MLYCD, MMAB, MMACHC, MMADHC, MMD, MME, MMEL1, MMP10, MMP11, MMP14,
MMP15, MMP17, MMP24OS, MMP26, MMP27, MMP28, MMP7, MMRN1, MMRN2, MMS19, MMS22L, MMUT, MN1, MNAT1, MND1, MNMIP1, MNS1, MNT, MNX1, MOAP1, MOB1A, MOB1B, MOB2, MOB3A, MOB4,
MOCOS, MOCS1, MOCS2, MOCS3, MOGAT1, MOGAT2, MOK, MON1A, MON1B, MON2, MORC2, MORC3, MORC4, MORF4L1, MORF4L2, MORN1, MORN2, MORN3, MORN4, MORN5, MOSMO, MOSPD1, MOSPD2, MOSPD3, MOV10,
MOV10L1, MPC1, MPC2, MPDU1, MPDZ, MPG, MPHOSPH10, MPHOSPH6, MPHOSPH8, MPHOSPH9, MPI, MPIG6B, MPLKIP, MPND, MPP1, MPP2, MPP3, MPP4, MPP7, MPPE1, MPPED1, MPRIP, MPST, MPV17, MPV17L,
MPV17L2, MPZL2, MPZL3, MRAP2, MRAS, MRE11, MREG, MRFAP1, MRFAP1L1, MRGBP, MRI1, MRLN, MRM1, MRM2, MRM3, MRNIP, MRO, MROH1, MROH5, MROH6, MROH8, MROH9, MRPL1, MRPL10, MRPL11,
MRPL12, MRPL13, MRPL14, MRPL15, MRPL16, MRPL17, MRPL18, MRPL19, MRPL2, MRPL20, MRPL21, MRPL22, MRPL24, MRPL27, MRPL28, MRPL3, MRPL30, MRPL32, MRPL33, MRPL34, MRPL35, MRPL36, MRPL37, MRPL38, MRPL39,
MRPL4, MRPL40, MRPL41, MRPL42, MRPL43, MRPL44, MRPL45, MRPL46, MRPL47, MRPL48, MRPL49, MRPL50, MRPL51, MRPL52, MRPL53, MRPL54, MRPL55, MRPL57, MRPL58, MRPL9, MRPS10, MRPS11, MRPS12, MRPS14, MRPS15,
MRPS16, MRPS17, MRPS18A, MRPS18B, MRPS18C, MRPS2, MRPS21, MRPS22, MRPS23, MRPS24, MRPS25, MRPS26, MRPS27, MRPS28, MRPS30, MRPS31, MRPS33, MRPS34, MRPS35, MRPS5, MRPS6, MRPS7, MRPS9, MRRF, MRS2,
MRTFA, MRTFB, MRTO4, MS4A12, MS4A18, MS4A3, MS4A6A, MS4A6E, MS4A8, MSANTD2, MSANTD3, MSANTD4, MSC, MSH2, MSH3, MSH5, MSH6, MSI1, MSI2, MSL1, MSL2, MSL3, MSMO1, MSMP, MSRA
